# NFIC (part 2 of 2)

Organism: Homo sapiens
Source: Harmonizome dataset JASPAR Predicted Transcription Factor Targets
Set type: transcription factor
Association: target gene-transcription factor associations predicted using known transcription factor binding site motifs
Measurement: association by computational motif search

nuclear factor I/C (CCAAT-binding transcription factor). The protein encoded by this gene belongs to the CTF/NF-I family. These are dimeric DNA-binding proteins, and function as cellular transcription factors and as replication factors for adenovirus DNA replication. Alternatively spliced transcript variants encoding different isoforms have been described for this gene. [provided by RefSeq, Oct 2011] (NCBI Entrez Gene Database, 4782)

Genes, continued:
SMC1A, AMMECR1L, ZNF705D, SRBD1, GIGYF1, SOSTDC1, ROR2, ZNF286A, ORMDL2, KATNB1, PPP1R17, NR2F1, CYTH4, NRM, MYO16, EBLN2, CTSC, VNN1, CRIPTO3, MKNK1, ANKRD55, HNRNPC, AK4, MAPK1, CRY1,
PCDHGA12, GABRB2, NSD2, DNAAF4, MAPK9, CA3, MYO9A, EGR2, STARD4, SAMD3, MIR105-1, ASIC2, CXCL13, SVOP, STON2, TBX22, GCC2, RHOA, USP5, FNBP4, AMOTL1, MECP2, BBLN, PLSCR2, ABL2,
PODXL2, CNPPD1, FMNL3, PSMA4, BCL2L1, PLAC4, HECA, MET, PYCARD, INTU, HSPB9, GRXCR1, MARCHF8, NTAQ1, RXFP3, RGL2, HAUS5, ARB2A, BCKDK, ARHGAP12, PPP6R1, DCAF6, MECOM, XKR5, POLE4,
LCA5, PYCR1, STPG4, PRH2, MINK1, ANKEF1, CEP63, SSR3, NAXD, COL4A3, TERF1, GSK3B, PSCA, RCAN3, GLIS3, SYN1, FBL, ADA2, CD200R1L, BTBD2, CCDC136, SMURF1, TRIM17, FREM1, SPEF2,
NPBWR1, PNMA8A, CCDC88A, ISL2, DENND3, PFDN4, PAF1, KDM5B, VRK1, UVSSA, SLC35B1, CLTA, BUB1B, FMC1, HSD3B7, ZNF189, FAM76B, CCDC146, WDR17, PRPSAP2, ARHGAP32, PPP2R3A, CCDC169-SOHLH2, SNORD115-44, PLEKHG2,
PPP1R3B, ZNF443, NUDT2, ZNF805, USP42, CETN2, KLRC2, PRX, RRM2, MIR3180-5, MIR146B, PCDH11Y, BCAS1, RUNX3, PLXNA3, RAP2B, LINC00240, DCK, MLYCD, LIN52, MTSS1, EIF5AL1, ZNF626, IKBKG, EIF3I,
TWF2, UQCRC2, DBNDD1, CPA2, SYK, GPR180, CREM, SMAP2, C7orf57, UPK3A, TMEM143, RBM7, C6orf132, WIPI1, IGBP1P1, TINAGL1, SDCCAG8, MAPRE3, RAET1G, ELMO1, SIX5, ZNF57, DNMT1, OR1E1, IL24,
FOXR2, POLR2M, IL17REL, H2AC16, PRAMEF14, AMPD3, TRADD, RBM19, MTUS1, ZNF365, ZFP91, TAS2R43, THADA, SLC20A2, EGFL6, C16orf46, FFAR2, LMNB2, STAG3, SH3BP5, ALKBH5, HTR3C, ITPKC, RAD51B, LETMD1,
B3GNT1, DEF6, FDPS, SGPP2, CNTNAP3, IFT27, CES1P2, ATRAID, SLC16A1, LETM2, NONO, GAB2, DGCR2, OPRM1, SLC44A1, SNORD84, RUSC1, CHGB, EXO1, LRRC2, SINHCAF, KCTD20, HSD3B1, TRIM69, RRS1,
APOC2, OPRK1, ZNF407, FAM111B, SPC24, ZNF662, PRDX3, ESRRG, P2RY10, GLS, NUP98, FAM43A, ALYREF, UXT, MSANTD3, CNN1, MAP3K12, DPH6, UBTD2, NUBPL, INSM1, KSR1, PSMB2, RAB4B, ZNF773,
NTF3, CDC123, IFNA2, ATP9A, PURG, ADNP2, CLEC18C, TMEM204, LAD1, TMC4, RALYL, KRT28, FPGS, GNPNAT1, P4HB, HADHA, KLHL25, ZNF2, TYK2, MRPL35, KPNA6, EEF1AKMT3, SEMA5A, CELSR3, SEMA6D,
IL11RA, GINS3, ADGRG1, ALDH4A1, GIPC1, PFKFB1, GPHRB, PARL, TCEANC, IGDCC3, PRKAR1B, FLACC1, SLC27A1, ACTL6A, SFXN2, PPP3CC, PGAM2, MRTFA, CTRC, IL18BP, OSBP2, ADAMTS16, TTC17, FPR2, PARP4,
GALNT13, TRAPPC6A, SLC9C2, FAM86C1P, VPS37B, DOLPP1, IFIT1, SAXO2, RHEBL1, METTL16, SPATA21, MRPL4, HOXC12, ZFYVE21, SYNCRIP, GLI2, PACSIN3, OCA2, BTD, NACA2, KRTCAP2, ACOT4, RASGEF1B, PGLYRP2, GAD2,
EPHX1, RHEB, ATP6V1E1, PDE1B, MOS, PALMD, CLASP2, PCSK1, KCNH5, ZDHHC1, RCN2, ILKAP, SLIT3, GRHPR, EZH2, PCP4, SIN3A, AANAT, IFNA4, DKKL1, TSGA13, DNAH5, RPL32, REST, SLCO5A1,
INKA2, FPR3, MGAM, ZNF714, CDK5R2, GNA12, CHRNA5, DSC2, DYNAP, FBXO41, H2AB1, GAS2L3, ZNF718, SIRT1, APOL2, GARNL3, MFAP3L, SLC6A15, NFATC3, KCNAB2, SOX2, KCNS1, TMEM225, CCL18, EFCAB10,
SIK3, LPA, TMEM86A, EIF1AY, ENC1, CYSTM1, B4GALNT4, ETF1, PRDM10, GPRC5A, TAF6, HCG26, PRAME, PRMT7, KCNAB3, SYNGR3, CCDC159, RNF148, ETFA, SMO, TRIM22, SLC23A3, DNAJC28, DCLRE1B, CNOT12,
USP35, MPND, GTF2B, FBXO31, WHAMM, PREX1, STUB1, LRP1, SRC, DCAF4L2, CYB5B, CHSY1, ATRNL1, RAB37, IL5, SGCB, OR52K2, DSE, MIR671, MAPK7, MS4A1, SETD1B, VRK2, RNF10, ZC3HAV1L,
OR2C1, DISP2, GABRQ, FGGY, FZD2, CTIF, ACTB, UPK2, PIP4P1, TPPP3, CPNE2, PPP2R2B, PEX19, COQ3, VAV3, ZNF549, SNORD114-21, TRH, RND3, DANCR, BIVM-ERCC5, MIR4300, MRPS15, ZMYND15, CAND1,
ADAM7, TCEAL7, BHLHA15, PBX4, XPO6, FLJ44635, EPHA3, PANK1, LRRC17, PWP1, MIR642B, YIF1A, PRKX, DTHD1, IGSF9B, SPATA6L, TMEM98, FBXO2, CEP57, SHISAL1, LRRC52, DEFB121, WIZ, TUBB4B, SLC67A1,
UBXN7, DYDC1, SNORD68, SLC9A3, MAGI2, SPANXB1, STK32A, NEXMIF, PATL1, NOSTRIN, EIF1B, UTP14A, JPX, ABCG1, NINJ2, ADGRF1, TSPAN19, LTC4S, RPL7L1, CLCA4, FBXO8, TCF21, OR2H2, MAGEA5P, CCL23,
CASTOR2, HERPUD1, NATD1, RBBP7, GLDC, HSD17B11, SMIM10L2A, OR5P3, TMEM186, MIR3132, YIPF7, TLR7, PRR15L, MIR519E, OR8S1, BDKRB1, EHD3, GNAI2, EDNRB, MIR3200, SSX2, YAE1, SAMD9, LTN1, MAP7,
WDR76, ELOA3P, EIF3H, H2BC17, SNORD9, DTWD2, RFTN1, CYYR1, H3C14, ATP6AP2, CTCF, HSPA8, ENKD1, HLA-H, P4HA2, UBA52, FASTKD5, ZNF471, SIVA1, SERINC2, CNOT9, IRGQ, MIER2, TMEM161A, MIR3148,
LONRF1, IGFL3, GNAT2, EIF5A2, ALDH3A1, STRA6, KCTD21, ISLR, SCUBE2, BRINP2, SYCP3, DEFB104A, MIR299, KMT2A, APLNR, CSDC2, BCAS3, IDH3B, ASB16, SNX11, LHX1, EMILIN2, FOXQ1, TLK2, MFAP1,
CDK7, PGM2L1, EIF5, BAGE3, SNORA49, ZNF121, PUS10, TPGS1, SRD5A1, ACOT7, AQP4, H1-1, NOXO1, TPO, KLK11, PAPLN, EPB41L4A, CRH, CRIPAK, KRT82, LENG1, ZNF396, STAT3, PLEKHG7, ARMCX5,
ZNF687, S100A5, SPRR2E, NEUROG2, GTF2E1, SLC22A15, CAP1, MIR4325, MBD4, POU3F1, DDX18, LINC00475, SPINK9, ITSN2, ACOT2, LYG2, MIR298, STRN, CLDN19, BCAR1, FAM186B, BANP, TFB2M, HYI, SLC66A3,
EIF2A, TSPAN4, EYA4, SLC5A4, PANK2, CFAP144P1, FLJ42627, GPR108, RRAGA, ANO6, OOEP, SPDL1, GAK, TIMMDC1, SPSB3, SIAE, SPACA5, OCRL, RAB38, RPRD2, RERG, RBM24, GZMB, LDB1, DLG1,
PLAA, FAT3, FHOD1, TMEM53, DAG1, KIF24, OR5B21, ANTXR1, GLTP, SYT3, ZNF597, TUBA3E, SSX1, OR5D18, OR52N4, DSCR9, HLA-E, NCOA4, DYNC2H1, TBX19, LRRC45, SIK1, ROBO1, ZNF595, FLJ43681,
MYOZ3, PGP, RUMY1, PLPBP, HMGB1, LEFTY1, REEP6, SGCD, SLC39A8, SRSF2, VCP, CCNG1, ZDHHC9, CCDC39, RXFP1, ZNF589, CDC6, RPL37A, HNRNPA0, ARHGEF18, BSDC1, ENGASE, ITK, AGXT, CASKIN2,
FAM161B, MIR7-3HG, KLHDC3, MON1B, CIB2, YPEL5, TSPAN31, MRPS10, SCN11A, NFKBIA, SARS1, EPHB1, NDUFS8, MAPKAPK2, DCP1A, AP3M2, IRF2BP1, PLLP, ARPC2, UBALD2, CNTNAP4, NARS1, GSG1, MTHFS, C9orf57,
MIR1538, RAB1A, SDK1, MRTO4, EVA1A, CKLF, MMRN1, ZW10, PRNP, MIR496, TMUB1, MATN3, TEX10, POLG, SLC16A14, SYNM, SUSD3, TRDMT1, ATP8B2, EYA1, UBQLN3, ARHGEF11, ARFGAP2, RNU5D-1, ACOX3,
CLCA3P, ELP6, SPHK2, VN1R10P, SNORA67, TAAR2, KRT25, FBXO32, MT1G, PRR11, ENTPD7, GRHL3, PAIP2, YAP1, CCDC12, SPINK8, GCK, CNNM2, FAM241B, OR7D2, ZNF425, USH1C, TMPRSS13, S100PBP, LAYN,
B3GAT3, PTPRO, LDAF1, ZNF502, HABP2, MINDY1, TSPYL2, FBXO24, LOC154449, LOC728752, CPT2, SORCS3, TMED10, BLOC1S3, SCARNA22, RABGAP1L, CENPF, CYP20A1, TTPA, CFAP144, MIR3138, CCNG2, SH3BGRL, PMCHL2, DCAF8L1,
KCNH4, CDK1, PSMA3-AS1, COQ4, ZBTB5, RBL2, CRACR2A, NOTUM, KRABD3, KRT2, MTRNR2L7, WBP1L, C20orf204, SNRNP40, CPNE1, CRNDE, TGFBR1, EBP, SLC25A28, GJC1, IL25, ITGB1BP2, OSBPL2, TMEM223, ADGRG2,
GBP6, SLC44A2, NLRP8, HLA-DRA, ZDHHC7, SFTA3, IL3RA, FN3KRP, LLGL1, CYP2A6, TGM3, CCNQ, TENT5C, DNAJC14, NME2, TXLNA, ARG1, CASP2, KLHL34, GAS2L2, MC2R, PRDM2, LOC100129620, RAMAC, CCDC127,
RUVBL2, TSR3, EDARADD, MARK2, CFAP97, SORBS2, OAT, MCTS1, PRPS2, ERBIN, KRTAP20-1, ZFP69, ZNF776, IPO11, ZNF506, ERC2, GBX2, GRAMD2A, TERB2, FER, APOM, MEGF11, SGMS2, RPS23, MIR193B,
UCP2, TMEM184B, FAM163A, OR4D11, SSX4B, CITED1, FOLR1, CARHSP1, SUCLG2, SCN2B, PPME1, CABIN1, RASD2, GFI1, GPX2, ZBTB7C, MRPS33, INMT, SLC35A5, LINC00320, KLK4, ZNF721, SSX5, BSPH1, SLC6A2,
SEC24C, DEFA4, DUSP3, MIR149, CCHCR1, OTX2, DNAH6, NAV2, RNASE12, AJUBA, OAF, JUP, SIRAL1, CIZ1, COLQ, ATF7IP2, TBC1D5, TMEM45B, TMEM183A, TTLL2, NTRK3, PBX3, DCTPP1, COQ8A, OR2L13,
BLTP3B, SLU7, OR8D1, AFG2B, RAB26, CDC25C, PALLD, SMOC1, MIR3202-1, DBI, HERC4, RUBCN, PCNX4, TERT, CBLN1, FASTKD1, PTAFR, SNORD34, PAGE4, LCE6A, ZNF326, TLL1, RGS3, CIB1, ASCL2,
TMEM205, PIK3R2, MIR718, WASHC2A, DCP2, DHRS2, BOK, ELSPBP1, PTGER4, OOSP2, CT47A1, MAPKBP1, HSPA5, SMCO4, STARD3NL, DGUOK, SORT1, NKIRAS2, CASD1, ATP5MC1, IRF9, MFSD11, EXOC7, ZCCHC14, BAGE2,
KDM4A, UGP2, RETREG1, INO80C, MCUB, ANXA1, ZAP70, OR2A1, UBE2U, MTMR8, RFPL2, NCK2, KRT33A, C6orf89, ZNF799, ARID3C, MID1IP1, STEAP3, EML2, C1orf210, GLRX5, ZNF567, ZSCAN31, ZNF536, PWWP2A,
TMEM222, ZNF737, SMUG1, MIR27A, SLC9A4, SUMO1, IFT46, SSX3, HLA-F, KCTD9, PDK3, RAB5B, PCDHGB5, LRCH4, ZNF735, ESYT1, LAMB3, LOC100289656, CACNB4, RND1, SSX4, ZNF689, TTYH1, SLC5A2, MICALL1,
TPRA1, FCGR1BP, DHRS7B, PDE1C, FSD2, LOC143666, IFNAR2, MRPS22, RAB3IP, LIPE, ACTR1A, BOD1, PABIR3, MUC15, TMEM38A, FOXD4L6, FAM111A, PALM2AKAP2, SCARA3, MEGF9, PITPNC1, TJP3, KRT31, IRF7, CYB561,
FBH1, NDC1, EAPP, JRK, RPP30, OLIG3, DNAJB2, MMRN2, PKP4, ADAMTS5, TIMP1, FRG2B, PGAM5, MIIP, BIK, LINC00479, HHLA2, SEC24A, FAM110A, ZFAND2A, FNDC5, PSMB11, TAFA2, WDR97, LGMN,
TTPAL, SLC4A1, PCOLCE2, PIK3R3, SLC6A17, KRTAP20-3, SYNGAP1, CYBB, MRE11, GSPT1, NAP1L3, BROX, LAMA3, PGPEP1L, ARHGEF28, KLHL15, CCDC140, MFN2, SGTB, KLF13, ATG16L1, GPR152, CDIP1, CXCR6, GTF3C1,
WNT9B, ARHGAP18, TVP23A, DOCK2, STOML2, MIR217, MXD1, LRRC18, TPP2, DLEC1, ETV5, IDI1, PHLDB2, SLC12A4, MIR4307, ITSN1, CIMAP1D, RBMXL3, TMTC1, PHB2, SUMO2, PCTP, MRPS30, MRPL11, NHS,
FABP6, CEP350, MED21, LOC645166, MFSD6L, PNPT1, DROSHA, DMAC2, RUSC1-AS1, COL6A4P2, ZFYVE27, SDHAP1, ZNF182, LOC494127, FRMPD4, SPATA31D4, THAP8, POTEF, CHAF1A, CMA1, MIR1291, NKX2-5, KCNA1, HIPK4, PCNA,
GOLGA6L10, ZBTB20, HTR4, ADCY5, C9orf153, KCND1, TYW1, NEIL1, SDK2, CDKL5, OGDH, FLJ22184, CCT6B, ITPKB, MUM1, RNASE10, TIMM17A, XKR9, ASZ1, NDUFA8, WWP2, PDPR, RMND5A, SVIP, TUBB2A,
TRDN, MIR3160-2, PNPLA7, RB1CC1, MAT1A, MAPK8IP2, DCST2, RPL7A, NIBAN1, HOXD12, DPM2, PRB3, HTR2A, LSM14B, VCPKMT, CAMP, MSX2, ZNF284, LIFR, ISYNA1, MT4, H2BC26, AFP, CRYBG2, SHISA4,
TJP1, PHACTR3, VGLL4, G3BP1, ZFAS1, INPP5E, SKA2, MIR450A2, BTF3, FURIN, RAB40C, CXCL5, RBFA, ZNF263, APTX, TBX3, OSTC, SAFB2, MCL1, NAPA, GLYATL1, CENPW, TNFRSF11A, KRT76, ELF4,
LOC400927, MIR664A, MCM10, NUDT13, HDGFL3, DNAJC4, HEYL, MIR595, CGB1, CCKBR, CLDN23, KRT35, ZRSR2, UBTD1, BAG6, ETHE1, KYAT3, SMCR8, HTR3D, MIR941-3, PRXL2C, ZKSCAN8P1, KDM3B, GJB2, EIF2B2,
MIB1, MPRIP, GRAMD2B, LOC100288748, LRRC27, LEMD3, TXNDC16, MVB12A, DDIAS, APBB2, ZNF433, SLC17A3, SMIM20, RDH5, SNRPA, PAX8, ATP5MG, YWHAZ, ZNF704, BDH2, PRKAG3, PIGA, TPX2, TTTY23, NBR1,
ANKHD1-EIF4EBP3, DCAF13, NDUFB10, RNASEK, GP6, FEZ2, TOLLIP, ZNF200, BEST3, H2BC12, IQSEC3, DCAF1, COA3, EDF1, PDCD11, ST7-AS1, CECR7, ZNF80, NKX6-2, BRCA1, CERS5, ACTR3B, RTRAF, CPT1C, CCDC25,
ZNF559-ZNF177, CHFR, MOCS1, ALPK3, GRIPAP1, SLC68A1, GRP, KDM4B, RSAD2, PMF1-BGLAP, NFXL1, AQP8, SLC26A2, LOC441454, SPANXN4, UBE2S, RPP38, PGK1, ACSM3, SPAG16, UGT3A1, RPL37, DDX4, PRAMEF10, PXYLP1,
CRTC1, FANCB, SYT4, H4C8, SHLD2, THUMPD2, TOM1L2, FTH1, DNAI2, CYSRT1, ARHGAP6, SPESP1, SLC1A7, KRT23, ZNF691, SFPQ, WBP2, HSD17B12, VPS4A, TEX12, DNM3, MIR3158-2, FAHD1, PILRA, STAG1,
GAL3ST3, CPNE9, SNORA21, SNORD94, ZNF675, EML6, ACTL6B, CYP4B1, ATG13, LIMS2, DNAJC12, EYS, TCHP, SPRY3, PHF1, OR10C1, CHCHD10, CSRP1, TTC9C, H2AC13, GOLT1B, NDUFAF2, LDAH, KRT18, NRF1,
SPAM1, BCAR3, GPR50, DNM2, LINC00852, MAGT1, ZNF782, KAT6B, OR1F1, PRPF40B, SEPTIN1, MTRFR, IL17RE, DCTN2, MAGEH1, DEFB119, MIR3189, RECQL5, RHOBTB2, NAT9, HK1, PTPN18, MBOAT1, S100A13, RAB33A,
ASXL1, GCOM1, ZNF561, SLC25A26, COPB2, DUOXA1, EPS8, SCAMP5, RANGRF, ENTPD6, RASSF3, DAB1, TBXAS1, TEN1, SYNJ2BP-COX16, ATG4D, OR6S1, SFRP1, SLC48A1, EIF3D, PLXNB1, MBL1P, CYP19A1, B4GALT7, MIR107,
CARD10, NKAIN2, KRTAP19-8, CDKN3, HRH1, CNBP, C3, CUZD1, MIR2276, TLCD4, DDX19A, CDKN2A, KIF13B, SNRPF, B3GALNT1, TNXB, ADH1C, PPOX, DMPK, CEP41, ZNF556, SLC7A1, SPDYA, DACH2, UGT1A9,
PAIP2B, EPPK1, HASPIN, ADPRHL1, RXFP4, HSFY2, MYSM1, CRYGC, MORC4, PPFIA2, XPO1, MIR3193, HILPDA, PCDH10, WDR35, APBB1, DDX3Y, TGM6, PRKCZ, TYW2, ABHD8, SBDS, ARL6IP1, SUPT20H, RHBDF2,
IZUMO1, NCKAP1L, SSMEM1, SEMA4D, KLK2, ALDOC, LYPD1, TM9SF4, INA, NGLY1, USP1, C14orf180, MKRN3, SLC35A2, SH2D3C, WDR13, CCDC180, CYP4F2, HLA-B, CHRNA3, SKIC8, CKS1B, GOLGB1, DERL2, BAGE,
GID4, MORF4L2, SERPINA10, GDF11, PBX1, SF1, NREP, HIF3A, FERMT3, IFT20, AKAP19, ST6GALNAC4, CHEK2, MMD2, ZSWIM4, TAF12, LOC401242, RPL17-C18orf32, PNPO, LOC648691, MTO1, PRG4, GBF1, DEFA1, ABR,
CD59, SULT1A1, OSR1, ZNF286B, UBE2D3, GEMIN6, FSTL3, MAIP1, MIR3687-1, ZDHHC19, PLA2G2E, CDC7, PHYHD1, MT1H, HHAT, ZNF84, LRIT2, EDA, CEPT1, NSFL1C, VGLL1, LMO7, FLVCR1-DT, C8orf76, GNAZ,
CELF2, GAGE12F, PLK2, ACTMAP, ZNF473, CXCL9, CCDC178, CFAP221, CEP85L, KRT20, TMEM256, THAP9, EMB, ZFP57, PIK3R5, PPIL1, MOGAT1, KRTAP19-1, FRMD6, PTPRF, ARTN, C3orf18, AMBN, CATSPERQ, DOCK10,
WTAP, UBE2C, METTL18, KIAA1671, TP63, IL6ST, POMGNT1, LCOR, POLR3H, FOXG1, MAP3K7CL, ATP5PB, LRRC20, SIM1, MCM9, MAFIP, SNORA22, REXO1L2P, TACC2, MYH14, NLRC4, MMAB, MIEF2, ZBTB21, FMO4,
RBM41, LINC02381, PCDHGC4, ACSL5, MTFMT, WASF3, FBXL7, SLC33A1, NPC2, DGKB, DNAH2, SVIL, FOXK2, IL10RB, TSPOAP1, SLC35G6, ETFDH, SNORD1C, ZNF234, CDRT15L2, CHRM1, TMEM175, ANKRD45, GPR139, DLL1,
PPP6R3, CETN3, PPP4R4, TNFSF9, B3GNT8, GSDME, C11orf86, SPRR2F, FJX1, ODAD3, TMCO1, CXorf58, OR11A1, AP2A1, GRHL2, PMM1, PATE2, CLN8, GANAB, WDR81, DHCR24, SH3BP2, PARP15, EGFLAM, TEAD2,
VSIG1, C5, MRM1, SPATA31D1, H2AC25, CUL2, MIS12, MFAP2, HMGN2, LINGO2, KHK, CDH26, SNORD113-1, BTBD7, ZNF624, MIR3131, SLC25A25, GOLPH3L, HOOK1, NUP54, UNG, HSH2D, ATP5F1B, MSX1, CTSV,
AFG1L, DNTTIP2, REM1, HINT2, OSBPL9, CTTNBP2NL, ALOX5AP, HDGFL2, NUDT1, IGF2, GABRB1, ARNT, LCE1C, PCMTD2, TRMT112, H2AC17, PIAS1, HDAC4, LEF1, FHL2, CACNA1G, GATA4, NDUFB6, RAD23B, TNRC18,
NPW, SOD3, DCBLD2, KCTD13, TPTE2, MIR139, ZFP1, GFM1, CFDP1, NUDT12, ZCCHC12, C2orf76, SPARC, SYPL1, MAP7D1, BEST1, H2AB3, ATP1B4, YWHAB, NUTF2, NICN1, MINPP1, PCSK2, PPFIBP2, P2RX6,
CMTM3, PARD6B, LINC01554, TRIM26, RPS6KA2, HSF2, DARS2, DUSP6, OR10H2, MIR518E, VSIG4, FAM24B-CUZD1, FAHD2B, ATP6V1A, GLDN, GCFC2, ALKBH6, AGAP2, NLGN4X, CALCRL, TM4SF1, IL38, TCF7, IGFL1, NDUFB2,
NAA11, SLC13A3, MIA, TRIAP1, NR2C2, DLG3, POLR2J3, ZNF141, RPS2P32, LTBP1, NEU1, OR5K3, ACOT12, IL20RB, SPATA19, SFR1, ZNF841, RFX4, ZNF791, SLC20A1, CAVIN2, C1QTNF7, DNAJC10, NCAPD2, TMEM41A,
PDAP1, PRMT2, TCERG1, NRG1, CCDC191, KHDRBS1, RSPRY1, OXSR1, UBTF, AMTN, TGM2, CREB3L1, RADIL, MCF2L, TMEM237, PXT1, TRIM40, EVPL, NDUFB3, DIPK2B, TEX56P, NXF1, DDX39B, MIR3920, CLINT1,
RIPOR1, SAMD9L, FOXJ3, MIR770, PLPP2, DEFB108B, OR5B12, SUCO, ABCB5, BBC3, PHETA1, PHTF2, ARHGAP40, IRS4, METTL13, SYT7, ERMAP, TP53BP1, TINAG, AVEN, TCAIM, RNASE9, FDXACB1, HERC5, ERP29,
FSIP2, NFIA, CEP135, TUBA3C, EIF3L, SLC25A15, DDX10, CLDN2, TMEM207, LURAP1, PROX1, DORIP1, ACAD10, SORCS1, ACSL6, SPATA31F1, OR2A7, HNRNPUL2, SNORD83A, CAPN12, ZFAND4, GDF6, PRPF19, COX7B2, TRIP4,
PGM3, TPSAB1, PRAP1, IFIT3, SNORD26, DLG2, ATF1, ITPRID1, LRRFIP1, RTN3, CBX1, MIR3170, EPHA10, OR10R2, ZNF442, RNF6, ELOVL1, DEDD, LSM11, TMEM229A, ZNF77, DMXL2, ZNF26, PERM1, CLEC4F,
NUS1, OR6C4, VMAC, CFB, POU5F2, FLOT1, TFAP2C, DYSF, ZDHHC21, DDX11, KLF6, CGGBP1, SMARCA4, SLC46A2, FAM204A, PGF, LOC730159, CS, DPF1, MTMR9, STAP2, MYRF-AS1, TEF, OR5L2, KRT27,
ZNF81, MAGEC3, PRAMEF22, CRYBA4, TMEM72, TFIP11, IFT70A, KRTAP10-10, BRD7, NAA16, DHTKD1, UTY, DGKI, HMGN3, CXXC1, MCF2, RDH13, MIR515-2, CD72, DSC3, HOXC6, RSPH4A, CCDC85C, RCAN1, KLHL21,
SHC3, RBM14-RBM4, CCDC102B, H2AC1, NBPF14, TUBA3D, RAB5C, PTTG1, SMAD3, AGPAT3, LRP2BP, SRRM1, ACIN1, C5orf47, USP10, ZNF503, SACK1B, LECT2, CDC20B, RBM3, DLK1, IGSF8, SLC29A1, GLO1, NMNAT2,
IGIP, RAI14, PAK4, TMEM101, SYT12, CHST3, SLC46A3, PROM1, RO60, PLPP4, H2BC18, POLM, DNAI3, ESCO2, CPSF3, SPTBN5, MIR4313, ELMO3, ACRV1, ZNF354A, PIK3R1, RNH1, SERINC5, GEM, TYMP,
PNPLA6, MGAT4C, SNORD116-4, MRPL51, ZNF655, CLEC16A, VASN, ENOPH1, TTC3P1, ABHD17B, CRLF1, CBLL2, SAMD1, EPOP, SEC22C, CAMTA1, LIN9, MIR16-2, SHC1, SMG5, OR2AE1, ZNF44, LMOD2, VNN2, FOXN3,
KLHL27, GABRG1, KCNE5, CRADD, SLIT1, C8orf34, UPP1, AP4B1, MIER1, ZDHHC5, LALBA, CALCR, OXCT2, TTN, RAD54B, ANO4, KLRG2, SNORD121B, PLEKHA6, HSD17B7, HEATR1, TFF1, PJA2, CCNH, NDUFS3,
JAML, MSLN, SSX7, BAGE5, BOLA1, EXOSC2, C11orf87, CH25H, PXMP4, STMN4, GCNT2, APP, ABHD5, SLC12A6, ZNF230, DHRS4-AS1, GTF2IRD1, SMAD2, SERPINC1, CAPN5, MYH16, FCRL5, RP2, HOXB7, SPATA31G1,
C5orf52, CSKMT, LOC285768, RIMKLA, COTL1, RUBCNL, HSD17B8, ABHD18, SLC25A35, TDO2, SCARNA13, NOX5, SSX6P, TMEM243, ARHGEF35, SLC25A22, PAGE2, SORBS1, TBCEL, CLPSL1, RORB, APOLD1, PCBP4, ATP1B1, SENP3,
MAP3K11, PKIA, RASGEF1C, CEP89, SF3A3, TMEM8B, LOC285074, ETV2, HNRNPH1, HDDC2, CACNG7, GPATCH1, SNORD92, HDGF, SCN2A, ZIC2, MUC1, CAP2, ODF2L, SCOC, PLET1, IFI6, DNAH14, ZC3HAV1, TENT5B,
TECRL, ABCA2, ABCB8, OR9Q2, PASD1, NUAK1, TCF12, MID2, MIR3917, CEP70, SIRT4, RNF169, GC, ARHGAP8, SLC4A4, UBE2A, RTN2, TMEM248, SPATA33, FAR1, PDE2A, RTP2, SETD5, DHFR2, NUDT16L2P,
MIR4279, LDLRAD4, RNF44, KPNA2, GP2, PGAP6, MUCL3, WDR45, REXO2, ZNF727, SLC35F1, RDH11, ADM5, SKAP1, EVPLL, PIGK, CYBC1, SPON2, CAGE1, STPG1, ANKRD49, TSHR

Link: http://www.ncbi.nlm.nih.gov/gene/4782
